FADD
Homo sapiens, miEAA, miRTarBase mature

microRNAs (6):
hsa-miR-155-5p, hsa-miR-7-5p, hsa-miR-15b-5p, hsa-miR-128-3p, hsa-miR-146a-5p, hsa-miR-1-3p
